Organism: Bos taurus
Source: Gene Ontology annotations
Aspect: biological process
Evidence codes: IBA biological aspect of ancestor; IEA electronic annotation; ISS sequence or structural similarity

Genes annotated directly (9):
- STIM1 (stromal interaction molecule 1): involved in, ISS
- KCNMB1 (potassium calcium-activated channel subfamily M regulatory beta subunit 1): involved in, IBA
- KCNMB4 (potassium calcium-activated channel subfamily M regulatory beta subunit 4): involved in, IBA; IEA
- KCNMB2 (potassium calcium-activated channel subfamily M regulatory beta subunit 2): involved in, IEA
- CALM2 (calmodulin 2): involved in, IEA
- A0A3Q1MR28: involved in, IBA
- CALM (calmodulin-like): involved in, IBA
- CASR: involved in, ISS; IBA; IEA
- RYR2 (ryanodine receptor 2): involved in, IEA

GO term: detection of calcium ion
The series of events in which a calcium ion stimulus is received by a cell and converted into a molecular signal.
Identifier: GO:0005513
Synonyms: Ca2+ ion detection; calcium ion detection; calcium ion sensing; detection of Ca2+ ion
Parent terms: is a detection of chemical stimulus; is a response to calcium ion
